Organism: Macaca mulatta
Source: Gene Ontology annotations
Aspect: molecular function
Evidence codes: IEA electronic annotation

Genes annotated directly (2):
- AGO2 (argonaute RISC catalytic component 2): enables, IEA
- AGO3 (argonaute RISC catalytic component 3): enables, IEA

GO term: endoribonuclease activity, cleaving miRNA-paired mRNA
Catalysis of the endonucleolytic cleavage of the mRNA in a double-stranded RNA molecule formed by the base pairing of an mRNA with an miRNA.
Identifier: GO:0090624
Parent terms: is a RNA endonuclease activity producing 5'-phosphomonoesters, hydrolytic mechanism
